Organism: Macaca mulatta
Source: Gene Ontology annotations
Aspect: biological process
Evidence codes: IBA biological aspect of ancestor; IEA electronic annotation; ISS sequence or structural similarity

Genes annotated directly (2):
- CTSH (cathepsin H): involved in, IEA; ISS
- LNPEP (leucyl and cystinyl aminopeptidase): involved in, IBA

Further genes annotated to more specific terms (3):
- ACE (angiotensin I converting enzyme)
- ECE1 (endothelin converting enzyme 1)
- MME (membrane metalloendopeptidase)

GO term: neuropeptide catabolic process
The chemical reactions and pathways resulting in the breakdown of neuropeptides. Neuropeptides are signaling peptides that travel across a synaptic junction.
Identifier: GO:0010813
Parent terms: is a peptide catabolic process
Child terms with annotated genes: substance P catabolic process (3)
